GO term: neutral lipid metabolic process
Species: Mus musculus
Database: Gene Ontology annotations
Description: The chemical reactions and pathways involving neutral lipids, lipids only soluble in solvents of very low polarity.
Identifier: GO:0006638
Synonyms: neutral lipid metabolism
Parent terms: is a lipid metabolic process
Child terms with annotated genes: acylglycerol metabolic process (117); neutral lipid biosynthetic process (34); neutral lipid catabolic process (34)
Aspect: biological process
Evidence codes: IDA direct assay; IMP mutant phenotype

Genes annotated directly (3):
- Abca17 (ATP-binding cassette, sub-family A member 17): acts upstream of or within, IDA PMID:15810880
- Snca (synuclein, alpha): acts upstream of or within, IMP (occurs in brain) PMID:17250686
- Lipa (lipase A, lysosomal acid type): acts upstream of or within, IMP PMID:19179613

Further genes annotated to more specific terms (116):
Lypla2, Il6st, Apobec1, Pnliprp1, Fabp2, Tmx1, Dgkd, Gpat2, Dgka, Acsl4, Kat5, Slc37a4, G6pc1, Pnliprp2, Pnpla5, Dgat2, Dgkk, Aadac, Ptpn11, Fabp1, Lipe, Sel1l, Gpihbp1, Dagla, Dgke,
Apob, Nkx2-3, Cav3, Abhd16b, Cpt1a, Dgkz, Mecp2, Plaat3, Gk, Mgll, Slc27a5, Gpat4, Lpin3, Apoa5, Apobr, Apof, Mogat1, Pla2g4a, Lmf1, Lpin2, Agpat2, Pgs1, Gk5, Gpam, Awat2,
Fabp4, Gpr146, Scd1, Pnpla1, Dgkq, Pnpla2, Dgkh, Gpx1, Apoc3, Acsl6, Dbi, Ddhd2, Dgat2l6, Apol6, Scp2, Gpr82, Pla2g15, Cd36, Insig1, Apoe, Apoa2, Gk2, Pcsk9, Slc22a4, Plb1,
Faah, Mttp, Lpgat1, Fitm2, Abhd12b, Tmem68, Plce1, Daglb, Cps1, Abhd12, Lpin1, Gpat3, Plpp1, Insig2, Abhd2, Pnlip, Dgat1, Blvra, Cav1, Lipc, Apoc1, Sirt1, Agpat5, Dgkg, Pnpla3,
Angptl3, Mir423, Lipg, Dgkb, Ces1d, Mogat2, Agmo, Tnxb, Lpl, Acsl1, Dgki, Cyp2e1, Abhd6, Cat, Abhd16a, Arv1
